GO term: Wnt-Frizzled-LRP5/6 complex
Species: Drosophila melanogaster
Database: Gene Ontology annotations
Description: A protein complex containing a secreted Wnt protein associated with its receptor, Frizzled (Fz), and co-receptor low density lipoprotein receptor-related protein 5 (LRP5) or LRP6.
Identifier: GO:1990851
Synonyms: Wnt-FZD-LRP5/6 trimeric complex; Wnt.Fz.LRP ternary complex
Parent terms: is a plasma membrane protein complex
Aspect: cellular component
Evidence codes: ISS sequence or structural similarity

Genes annotated directly (2):
- arr (arrow): part of, ISS
- fz2 (frizzled 2): part of, ISS
